microRNA set: MIR838
Organism: Arabidopsis thaliana
Source: miEAA, miRBase Family precursor

microRNAs (1):
- ath-MIR838
